microRNA set: CALCOCO2
Species: Homo sapiens
Database: miEAA, miRTarBase mature

microRNAs (66):
- hsa-miR-192-3p
- hsa-miR-4534
- hsa-miR-4253
- hsa-miR-2116-3p
- hsa-miR-1229-3p
- hsa-miR-6801-3p
- hsa-miR-129-5p
- hsa-miR-6807-5p
- hsa-miR-4524a-3p
- hsa-miR-6862-5p
- hsa-miR-6873-3p
- hsa-miR-532-3p
- hsa-miR-6514-5p
- hsa-miR-3945
- hsa-miR-3672
- hsa-miR-150-5p
- hsa-miR-8082
- hsa-miR-6862-3p
- hsa-miR-6802-3p
- hsa-miR-4797-5p
- hsa-miR-6784-3p
- hsa-miR-924
- hsa-miR-6778-3p
- hsa-miR-6836-3p
- hsa-miR-331-3p
- hsa-miR-6817-3p
- hsa-miR-142-3p
- hsa-miR-361-5p
- hsa-miR-431-5p
- hsa-miR-3198
- hsa-miR-3152-5p
- hsa-miR-6511a-3p
- hsa-miR-619-5p
- hsa-miR-93-5p
- hsa-miR-8055
- hsa-miR-6506-5p
- hsa-miR-5698
- hsa-miR-4731-5p
- hsa-miR-1289
- hsa-miR-6805-3p
- hsa-miR-122-5p
- hsa-miR-5007-5p
- hsa-miR-3652
- hsa-miR-4713-5p
- hsa-miR-130b-5p
- hsa-miR-3135b
- hsa-miR-512-3p
- hsa-miR-4753-3p
- hsa-miR-3137
- hsa-miR-5691
- hsa-miR-4309
- hsa-miR-6864-3p
- hsa-miR-5589-5p
- hsa-miR-6818-3p
- hsa-miR-5189-3p
- hsa-miR-6810-3p
- hsa-miR-6511b-3p
- hsa-let-7b-5p
- hsa-miR-4252
- hsa-miR-4430
- hsa-miR-3115
- hsa-let-7d-5p
- hsa-miR-504-3p
- hsa-miR-4294
- hsa-miR-500b-3p
- hsa-miR-7110-3p
